Organism: Mus musculus
Source: MSigDB 2026.2.Mm, Mammalian Phenotype Ontology

Members (6):
Cfh, C1qtnf6, Cfhr1, Bsg, Lyn, Cfi

Gene set: MP_ABNORMAL_CIRCULATING_COMPLEMENT_PROTEIN_LEVEL
deviation from the normal levels of the serum proteins that act sequentially to allow for the direct killing of microbes, the disposal of immune complexes, and the regulation of other immune processes
Exact source: MP:0010215
